GO term: slit diaphragm assembly
Species: Gallus gallus
Database: Gene Ontology annotations
Description: The aggregation, arrangement and bonding together of a set of components to form a slit diaphragm, specialized cell-cell junction found between the interdigitating foot processes of the glomerular epithelium (the podocytes) in the vertebrate kidney, which is adapted for facilitating glomerular filtration.
Identifier: GO:0036060
Parent terms: is a filtration diaphragm assembly
Aspect: biological process
Evidence codes: IEA electronic annotation

Genes annotated directly (1):
- PTPRO (protein tyrosine phosphatase, receptor type O): involved in, IEA
